Organism: Homo sapiens
Source: miEAA, MNDR precursor

microRNAs (5):
- hsa-mir-203a
- hsa-mir-182
- hsa-mir-211
- hsa-mir-222
- hsa-mir-29b-1

microRNA set: Shock septic
